# Experimental Seizures

Organism: Homo sapiens
Source: Rat Genome Database disease ontology annotations
Evidence codes: IDA direct assay; IMP mutant phenotype; ISO sequence orthology

Seizures that are induced in experimental animals, initiated by application of an electroconvulsive shock, or by the injection of a drug, such as kainic acid, pilocarpine, or pentetrazole.

Genes annotated directly (123):
- SREBF2 (sterol regulatory element binding transcription factor 2): ISO PMID:19124072
- PDE4A (phosphodiesterase 4A): ISO PMID:16190900
- RGS10 (regulator of G protein signaling 10): ISO PMID:12358788
- UQCRFS1 (ubiquinol-cytochrome c reductase, Rieske iron-sulfur polypeptide 1): ISO PMID:15730530
- PLD2 (phospholipase D2): ISO PMID:15330336
- CHRNA3 (cholinergic receptor nicotinic alpha 3 subunit): treatment, ISO PMID:15469883
- EPO (erythropoietin): treatment, ISO PMID:23518641
- SYT10 (synaptotagmin 10): ISO PMID:9122248
- REG3A (regenerating family member 3 alpha): ISO PMID:21093549
- C7 (complement C7): ISO PMID:12574424
- SLC38A1 (solute carrier family 38 member 1): ISO PMID:21138736
- NRGN (neurogranin): ISO PMID:11054811
- BRD1 (bromodomain containing 1): ISO PMID:22675730
- FGFR1 (fibroblast growth factor receptor 1): ISO PMID:8072686
- ENDOG (endonuclease G): ISO PMID:20077427
- VTN (vitronectin): ISO PMID:8721676
- AGAP2 (ArfGAP with GTPase domain, ankyrin repeat and PH domain 2): ISO PMID:21925531
- NPY1R (neuropeptide Y receptor Y1): ISO PMID:10521595
- FAS (Fas cell surface death receptor): ISO PMID:11435933
- MARCKSL1 (MARCKS like 1): ISO PMID:11054811
- GRIA1 (glutamate ionotropic receptor AMPA type subunit 1): ISO PMID:19666089
- SYT4 (synaptotagmin 4): ISO PMID:8872307
- IFNG (interferon gamma): ISO PMID:19944569
- GSTP1 (glutathione S-transferase pi 1): treatment, ISO PMID:22038365
- SLC6A11 (solute carrier family 6 member 11): treatment, ISO PMID:17408599
- FOSL1 (FOS like 1, AP-1 transcription factor subunit): treatment, ISO PMID:11488404
- CCND1 (cyclin D1): ISO PMID:16696308
- TACR3 (tachykinin receptor 3): ISO PMID:7898759
- MSH2 (mutS homolog 2): ISO PMID:10625070
- ARC (activity regulated cytoskeleton associated protein): ISO PMID:23744421
- SLC38A2 (solute carrier family 38 member 2): ISO PMID:21138736
- CCNB1 (cyclin B1): ISO PMID:16242239
- PLD1 (phospholipase D1): ISO PMID:15330336
- CCL5 (C-C motif chemokine ligand 5): ISO PMID:20940264
- NEURL1 (neuralized E3 ubiquitin protein ligase 1): ISO PMID:12213446
- RGS7 (regulator of G protein signaling 7): ISO PMID:12358788
- IL1B (interleukin 1 beta): treatment, ISO PMID:16886979
- SYT1 (synaptotagmin 1): ISO PMID:8872307
- PTN (pleiotrophin): ISO PMID:8453763
- NGFR (nerve growth factor receptor): treatment, ISO PMID:12873743
- PLAU (plasminogen activator, urokinase): ISO PMID:22293605
- GRIK5 (glutamate ionotropic receptor kainate type subunit 5): ISO PMID:12080343
- BAG3 (BAG cochaperone 3): ISO PMID:12085992
- EGR1 (early growth response 1): ISO PMID:21559295; ISO PMID:23744421
- IL6ST (interleukin 6 cytokine family signal transducer): ISO PMID:14597225
- SV2A (synaptic vesicle glycoprotein 2A): ISO PMID:27265781
- SLC38A3 (solute carrier family 38 member 3): ISO PMID:21138736
- MBD2 (methyl-CpG binding domain protein 2): ISO PMID:12123686
- PRICKLE1 (prickle planar cell polarity protein 1): ISO PMID:21905079
- NFE2L2 (NFE2 like bZIP transcription factor 2): ISO PMID:24333359 | treatment, ISO PMID:24333359
- HCN1 (hyperpolarization activated cyclic nucleotide gated potassium channel 1): ISO PMID:17988239
- MAP3K5 (mitogen-activated protein kinase kinase kinase 5): ISO PMID:12786973
- NTRK2 (neurotrophic receptor tyrosine kinase 2): treatment, ISO PMID:17041593
- PCSK1 (proprotein convertase subtilisin/kexin type 1): ISO PMID:9015327
- ERBB4 (erb-b2 receptor tyrosine kinase 4): ISO PMID:22158510
- WFS1 (wolframin ER transmembrane glycoprotein): treatment, ISO PMID:19799711
- APP (amyloid beta precursor protein): susceptibility, IMP PMID:25879152
- DMD (dystrophin): ISO PMID:9539217
- SMO (smoothened, frizzled class receptor): ISO PMID:16197497
- NPY (neuropeptide Y): ISO PMID:21915341 | treatment, ISO PMID:19038255
- CSTB (cystatin B): ISO PMID:10792446
- DUSP6 (dual specificity phosphatase 6): ISO PMID:15496935; ISO PMID:8626780
- TPH2 (tryptophan hydroxylase 2): ISO PMID:22826223
- BAD (BCL2 associated agonist of cell death): ISO PMID:15968425
- NQO1 (NAD(P)H quinone dehydrogenase 1): ISO PMID:14991562
- SCN2B (sodium voltage-gated channel beta subunit 2): ISO PMID:9672387
- TNF (tumor necrosis factor): IDA PMID:23333565
- HDAC2 (histone deacetylase 2): ISO PMID:21987499
- YWHAZ (tyrosine 3-monooxygenase/tryptophan 5-monooxygenase activation protein zeta): ISO PMID:16981892
- HSPA5 (heat shock protein family A (Hsp70) member 5): ISO PMID:25219120
- BDNF (brain derived neurotrophic factor): ISO PMID:22826223 | treatment, ISO PMID:17041593
- TNFRSF1A (TNF receptor superfamily member 1A): ISO PMID:23333565
- VDAC2 (voltage dependent anion channel 2): treatment, ISO PMID:17893921
- GABBR1 (gamma-aminobutyric acid type B receptor subunit 1): ISO PMID:15153780; ISO PMID:19054408
- PTPRZ1 (protein tyrosine phosphatase receptor type Z1): ISO PMID:14637091
- WNT2 (Wnt family member 2): ISO PMID:14625142
- APEX1 (apurinic/apyrimidinic endodeoxyribonuclease 1): ISO PMID:15854596
- RTN4 (reticulon 4): ISO PMID:17439704
- XRCC1 (X-ray repair cross complementing 1): ISO PMID:15854596
- BECN1 (beclin 1): treatment, ISO PMID:23994218
- CASP1 (caspase 1): treatment, ISO PMID:16886979
- VIP (vasoactive intestinal peptide): ISO PMID:20369387
- DUSP1 (dual specificity phosphatase 1): ISO PMID:8626780; ISO PMID:8883936
- DDIT3 (DNA damage inducible transcript 3): treatment, ISO PMID:25219120
- GAP43 (growth associated protein 43): ISO PMID:11054811
- GJA1 (gap junction protein alpha 1): ISO PMID:14622215
- NRG1 (neuregulin 1): ISO PMID:22158510
- HRH3 (histamine receptor H3): ISO PMID:15319804
- IL6R (interleukin 6 receptor): ISO PMID:12591161
- YWHAB (tyrosine 3-monooxygenase/tryptophan 5-monooxygenase activation protein beta): ISO PMID:12786973
- MAP1B (microtubule associated protein 1B): ISO PMID:11395167; ISO PMID:12598335
- SPP1 (secreted phosphoprotein 1): ISO PMID:12132583
- NPY5R (neuropeptide Y receptor Y5): ISO PMID:9212103
- TNFRSF1B (TNF receptor superfamily member 1B): ISO PMID:23333565
- VDAC1 (voltage dependent anion channel 1): treatment, ISO PMID:17893921
- RASGRF1 (Ras protein specific guanine nucleotide releasing factor 1): ISO PMID:23200899
- DKK1 (dickkopf Wnt signaling pathway inhibitor 1): treatment, ISO PMID:17437412
- ALAD (aminolevulinate dehydratase): ISO PMID:17320826
- PDYN (prodynorphin): ISO PMID:10691294
- RGS4 (regulator of G protein signaling 4): ISO PMID:12358788
- S100B (S100 calcium binding protein B): ISO PMID:15464860 | treatment, ISO PMID:21402140
- MT-CYB (mitochondrially encoded cytochrome b): ISO PMID:15698621
- MECP2 (methyl-CpG binding protein 2): ISO PMID:12123686
- MARCKS (myristoylated alanine rich protein kinase C substrate): ISO PMID:11054811
- APAF1 (apoptotic peptidase activating factor 1): ISO PMID:11753565
- MT3 (metallothionein 3): treatment, ISO PMID:23266720
- SLC12A2 (solute carrier family 12 member 2): treatment, ISO PMID:16227993
- ANKH (ANKH inorganic pyrophosphate transport regulator): ISO PMID:12861042
- PPP1R9A (protein phosphatase 1 regulatory subunit 9A): susceptibility, ISO PMID:22357852
- GLUD1 (glutamate dehydrogenase 1): ISO PMID:11240587
- CCR5 (C-C motif chemokine receptor 5): treatment, ISO PMID:20940264
- RGS8 (regulator of G protein signaling 8): ISO PMID:12358788
- GAD2 (glutamate decarboxylase 2): susceptibility, ISO PMID:8954991
- NR3C1 (nuclear receptor subfamily 3 group C member 1): ISO PMID:20113635
- MBD1 (methyl-CpG binding domain protein 1): ISO PMID:12123686
- MBD3 (methyl-CpG binding domain protein 3): ISO PMID:12123686
- RRM1 (ribonucleotide reductase catalytic subunit M1): ISO PMID:15725396
- GRM8 (glutamate metabotropic receptor 8): ISO PMID:17434465
- PTGS2 (prostaglandin-endoperoxide synthase 2): ISO PMID:17827730; ISO PMID:22826223
- CTSS (cathepsin S): ISO PMID:17997037
- GJB6 (gap junction protein beta 6): ISO PMID:23149765
- ENO2 (enolase 2): ISO PMID:15464860
- BEX3 (brain expressed X-linked 3): treatment, ISO PMID:12873743

Identifier: DOID:9007090
Synonyms: experimental epilepsy
Parent terms: is a epilepsy; is a Animal Disease Models
